Disease: keratoacanthoma
Species: Rattus norvegicus
Database: Alliance of Genome Resources disease annotations
Description: A benign, non-neoplastic, usually self-limiting epithelial lesion closely resembling squamous cell carcinoma clinically and histopathologically. It occurs in solitary, multiple, and eruptive forms. The solitary and multiple forms occur on sunlight exposed areas and are identical histologically; they affect primarily white males. The eruptive form usually involves both sexes and appears as a generalized papular eruption.
Identifier: DOID:3149
Synonyms: Keratoacanthomas
Parent terms: is a skin squamous cell carcinoma
Child terms with annotated genes: Ferguson-Smith tumor (1)
Evidence codes: IEA electronic annotation

Associated genes (2):
- Nlrp1a (NLR family, pyrin domain containing 1A): implicated via orthology, IEA based on NLRP1 (Hsa)
- Nlrp1b (NLR family, pyrin domain containing 1B): implicated via orthology, IEA based on NLRP1 (Hsa)

Further genes annotated to more specific terms (1):
Tgfbr1
